vascular endothelial growth factor receptor 2 binding
Canis lupus familiaris, Gene Ontology annotations

Binding to a vascular endothelial growth factor receptor 2.

Identifier: GO:0043184
Synonyms: Flk-1 binding; kinase domain region binding; VEGF receptor 2 binding; VEGFR 2 binding
Parent terms: is a vascular endothelial growth factor receptor binding
Aspect: molecular function
Evidence codes: IBA biological aspect of ancestor; IEA electronic annotation; ISS sequence or structural similarity

Genes annotated directly (3):
- A0A8I3RUT4: enables, IBA; IEA
- CADM4 (cell adhesion molecule 4): enables, IBA; IEA
- VEGFA (vascular endothelial growth factor A): enables, ISS

Genes annotated directly: enables, IEA (4):
CCDC88A, CDH5, GREM1, PDCL3
